NONHSAG044503
Homo sapiens, miEAA, NPInter mature

microRNAs (6):
hsa-miR-369-3p, hsa-miR-374c-5p, hsa-miR-455-3p, hsa-miR-532-3p, hsa-miR-655-3p, hsa-miR-9-5p
